Organism: Homo sapiens
Source: GeneSigDB
Tissue: Liver
Study organism: Human
Platform: Custom cDNA Array
Source paper: PMID 14966907, table31

Genes (4):
- ALDOB (aldolase, fructose-bisphosphate B)
- BECN1 (beclin 1)
- RAD51AP1 (RAD51 associated protein 1)
- RBBP4 (RB binding protein 4, chromatin remodeling factor)

Signature: Liver_Song04_4genes
Table 3  Genes showing differential expression levels in liver cancerous tissue and adjacent normal liver tissue
